Organism: Mus musculus
Source: MSigDB 2026.2.Mm, Mammalian Phenotype Ontology

Members (7):
- Blnk (B cell linker)
- Btk (Bruton agammaglobulinemia tyrosine kinase)
- Card11 (caspase recruitment domain family, member 11)
- Ets1 (Ets proto-oncogene 1, transcription factor)
- Ikzf1 (IKAROS family zinc finger 1)
- Malt1 (MALT1 paracaspase)
- Pik3ap1 (phosphoinositide-3-kinase adaptor protein 1)

Gene set: MP_ABSENT_B_1A_CELLS
absence of the B-1 B cell subset bearing the CD5 surface marker
Exact source: MP:0008203
